Smad1 messenger RNA (SMAD1 mRNA)
Therapeutic Target Database, literature-reported target

Gene: SMAD1
Synonyms: Transforming growth factor-beta-signaling protein 1 (mRNA); Smad1 (mRNA); SMAD family member 1 (mRNA); SMAD 1 (mRNA); Mothers against decapentaplegic homolog 1 (mRNA); Mothers against DPP homolog 1 (mRNA); Mad-related protein 1 (mRNA); MADR1 (mRNA); MADH1 (mRNA); MAD homolog 1 (mRNA); JV4-1 (mRNA); BSP1 (mRNA); BSP-1 (mRNA)
Class: mRNA target
Function: SMAD1 is a receptor-regulated SMAD (R-SMAD). SMAD1/OAZ1/PSMB4 complex mediates the degradation of the CREBBP/EP300 repressor SNIP1. May act synergistically with SMAD4 and YY1 in bone morphogenetic protein (BMP)-mediated cardiac-specific gene expression. Transcriptional modulator activated by BMP (bone morphogenetic proteins) type 1 receptor kinase.

Drugs by highest clinical status
Investigative: ISIS 28425; ISIS 28407; ISIS 28405
